protuberant abdomen
Homo sapiens, Harmonizome dataset HPO Gene-Disease Associations

A thrusting or bulging out of the abdomen. (Human Phenotype Ontology, HP_0001538)

Link: http://compbio.charite.de/hpoweb/showterm?id=HP:0001538
Set type: phenotype
Association: gene-phenotype associations by mapping disease genes to disease phenotypes
Measurement: association by data aggregation

Genes (16):
VDR CYP27B1 COL11A1 COL11A2 TRIP11 COL2A1 GNPTAB GBA1 G6PC1 BMPER LIPA IFT122 INPPL1 SLC37A4 SMPD1 GNE
